Organism: Mus musculus
Source: Alliance of Genome Resources disease annotations
Evidence codes: IEA electronic annotation

Associated genes (4):
- Brinp3 (bone morphogenetic protein/retinoic acid inducible neural specific 3): implicated via orthology, IEA based on BRINP3 (Hsa)
- Ccl12 (C-C motif chemokine ligand 12): marker via orthology, IEA based on CCL2 (Hsa)
- Ccl2 (C-C motif chemokine ligand 2): marker via orthology, IEA based on CCL2 (Hsa)
- Ccr2 (C-C motif chemokine receptor 2): marker via orthology, IEA based on CCR2 (Hsa)

Disease: peri-implantitis
A peri-implant disease characterized by inflammation in the peri-implant mucosa and progressive loss of supporting bone.
Identifier: DOID:0070770
Synonyms: periimplantitis
Parent terms: is a peri-implant disease
